AT5G08750
Arabidopsis thaliana, AGRIS AtRegNet

DAP-seq targets, PMID 27203113 (872):
ABCB2, ABCB9, ABCG31, ABCG6, ABF1, ABF3, ABI2, ABO5, ACDO1, ACR3, AGL80, AGT2, AHL19, AK-HSDH II, AL3, AMT1;3, AMT1;5, ANK1, APC8, APRR2, ARA12, ARF21, ARI6, ARO2, AT1G01300,
AT1G02070, AT1G02650, AT1G03220, AT1G03230, AT1G03935, AT1G04140, AT1G04420, AT1G04910, AT1G05240, AT1G05640, AT1G07128, AT1G09250, AT1G11040, AT1G11740, AT1G11940, AT1G12330, AT1G12380, AT1G12500, AT1G14755, AT1G15710, AT1G18191, AT1G19320, AT1G19330, AT1G19900, AT1G20370,
AT1G20390, AT1G20480, AT1G21440, AT1G22882, AT1G23390, AT1G24530, AT1G25300, AT1G27210, AT1G28395, AT1G28600, AT1G30590, AT1G30780, AT1G31430, AT1G32190, AT1G33380, AT1G33450, AT1G33855, AT1G35120, AT1G35300, AT1G35570, AT1G35700, AT1G35890, AT1G36260, AT1G36880, AT1G37040,
AT1G38149, AT1G40105, AT1G41840, AT1G42718, AT1G43320, AT1G43690, AT1G43723, AT1G43835, AT1G44050, AT1G44060, AT1G44810, AT1G47470, AT1G47900, AT1G47930, AT1G48550, AT1G49070, AT1G49580, AT1G49900, AT1G50410, AT1G51320, AT1G53645, AT1G58420, AT1G58643, AT1G59970, AT1G60380,
AT1G63040, AT1G63240, AT1G64450, AT1G67050, AT1G67540, AT1G67792, AT1G68580, AT1G69090, AT1G69250, AT1G69910, AT1G71850, AT1G72070, AT1G72530, AT1G72790, AT1G73560, AT1G73655, AT1G74060, AT1G74240, AT1G74300, AT1G75590, AT1G76878, AT1G77780, AT1G77790, AT1G78030, AT1G78820,
AT1G78830, AT1G78995, AT2G01008, AT2G01010, AT2G01020, AT2G01023, AT2G01680, AT2G03240, AT2G03250, AT2G03300, AT2G04190, AT2G04210, AT2G04770, AT2G05000, AT2G05730, AT2G06480, AT2G06490, AT2G06715, AT2G06740, AT2G06822, AT2G06906, AT2G07100, AT2G07486, AT2G07490, AT2G07530,
AT2G07550, AT2G08986, AT2G09388, AT2G09800, AT2G09862, AT2G10050, AT2G10140, AT2G10150, AT2G10256, AT2G10260, AT2G10480, AT2G10500, AT2G11350, AT2G11360, AT2G11778, AT2G12290, AT2G12408, AT2G12660, AT2G13170, AT2G13890, AT2G13990, AT2G14180, AT2G14280, AT2G14710, AT2G14910,
AT2G15690, AT2G15770, AT2G17860, AT2G18620, AT2G19572, AT2G20330, AT2G22180, AT2G23148, AT2G23370, AT2G23540, AT2G23690, AT2G24810, AT2G24900, AT2G26135, AT2G26630, AT2G27130, AT2G27180, AT2G27680, AT2G28400, AT2G30300, AT2G31018, AT2G31410, AT2G31590, AT2G31990, AT2G32970,
AT2G33180, AT2G33520, AT2G34080, AT2G34740, AT2G34810, AT2G35345, AT2G36295, AT2G36320, AT2G36360, AT2G36940, AT2G37000, AT2G37370, AT2G38510, AT2G38695, AT2G40400, AT2G41810, AT2G42150, AT2G42330, AT2G43340, AT2G44370, AT2G44660, AT2G45040, AT2G47280, AT3G01202, AT3G01750,
AT3G03350, AT3G04050, AT3G04140, AT3G04600, AT3G04640, AT3G04717, AT3G04750, AT3G05640, AT3G06145, AT3G06410, AT3G06470, AT3G06980, AT3G07350, AT3G07540, AT3G09180, AT3G09540, AT3G09550, AT3G09580, AT3G10300, AT3G10470, AT3G10720, AT3G11690, AT3G12420, AT3G13010, AT3G13140,
AT3G13175, AT3G14220, AT3G15300, AT3G16230, AT3G16280, AT3G16330, AT3G16510, AT3G16580, AT3G17950, AT3G20030, AT3G20300, AT3G21215, AT3G21900, AT3G22490, AT3G22810, AT3G22968, AT3G22970, AT3G23950, AT3G24510, AT3G24860, AT3G26510, AT3G27250, AT3G27450, AT3G28270, AT3G28840,
AT3G29070, AT3G29075, AT3G29265, AT3G29330, AT3G29760, AT3G29787, AT3G29788, AT3G29790, AT3G30216, AT3G30219, AT3G30380, AT3G30393, AT3G30416, AT3G30460, AT3G30585, AT3G30640, AT3G30715, AT3G30743, AT3G30748, AT3G30750, AT3G31955, AT3G32425, AT3G32475, AT3G32896, AT3G32897,
AT3G33055, AT3G33058, AT3G33112, AT3G33166, AT3G33169, AT3G40640, AT3G41761, AT3G41762, AT3G41768, AT3G41979, AT3G42057, AT3G42650, AT3G42680, AT3G42714, AT3G42720, AT3G42721, AT3G42930, AT3G43315, AT3G43352, AT3G43540, AT3G43571, AT3G43572, AT3G44710, AT3G46430, AT3G46570,
AT3G47050, AT3G47380, AT3G47580, AT3G47610, AT3G48235, AT3G48240, AT3G49140, AT3G49668, AT3G50560, AT3G51150, AT3G51440, AT3G52605, AT3G53040, AT3G55780, AT3G56300, AT3G56360, AT3G56430, AT3G56830, AT3G57020, AT3G57830, AT3G59470, AT3G59480, AT3G59630, AT3G59710, AT3G60200,
AT3G60270, AT3G60340, AT3G60520, AT3G60897, AT3G61020, AT3G61180, AT3G61820, AT3G61960, AT3G62200, AT3G62620, AT3G62650, AT4G00610, AT4G01000, AT4G01270, AT4G01328, AT4G01460, AT4G02090, AT4G02100, AT4G02300, AT4G03460, AT4G03910, AT4G03930, AT4G04105, AT4G04255, AT4G04260,
AT4G04392, AT4G04393, AT4G04925, AT4G05587, AT4G06501, AT4G06510, AT4G06648, AT4G06650, AT4G06652, AT4G06684, AT4G06700, AT4G06702, AT4G07425, AT4G07495, AT4G07496, AT4G07519, AT4G07931, AT4G07990, AT4G08000, AT4G08020, AT4G08033, AT4G08091, AT4G08092, AT4G08093, AT4G08110,
AT4G08115, AT4G08132, AT4G08580, AT4G08657, AT4G08660, AT4G08692, AT4G08695, AT4G08867, AT4G09290, AT4G09587, AT4G10970, AT4G11870, AT4G13120, AT4G14970, AT4G15650, AT4G16670, AT4G17590, AT4G17620, AT4G17810, AT4G17915, AT4G18670, AT4G19180, AT4G19510, AT4G20300, AT4G20390,
AT4G21213, AT4G22066, AT4G22770, AT4G22790, AT4G24140, AT4G24760, AT4G25770, AT4G25780, AT4G27350, AT4G28080, AT4G28300, AT4G28350, AT4G28780, AT4G29310, AT4G29780, AT4G30100, AT4G31080, AT4G32785, AT4G33440, AT4G34215, AT4G34380, AT4G34480, AT4G35150, AT4G35750, AT4G36268,
AT4G37130, AT4G37250, AT4G37420, AT4G37520, AT4G37660, AT4G38520, AT5G01470, AT5G01760, AT5G02070, AT5G02650, AT5G03050, AT5G03858, AT5G04170, AT5G04390, AT5G04970, AT5G05840, AT5G06043, AT5G06380, AT5G08580, AT5G09700, AT5G09910, AT5G10130, AT5G10340, AT5G10770, AT5G11700,
AT5G13100, AT5G13340, AT5G13400, AT5G14280, AT5G14690, AT5G15060, AT5G16210, AT5G16860, AT5G17900, AT5G18210, AT5G18350, AT5G19170, AT5G19729, AT5G21110, AT5G22150, AT5G22390, AT5G23680, AT5G23920, AT5G23930, AT5G24155, AT5G24206, AT5G25490, AT5G25600, AT5G25752, AT5G25800,
AT5G26620, AT5G26790, AT5G26840, AT5G27370, AT5G27650, AT5G28141, AT5G28165, AT5G28170, AT5G28235, AT5G28287, AT5G28596, AT5G28622, AT5G28673, AT5G28675, AT5G28690, AT5G28824, AT5G28897, AT5G28920, AT5G28970, AT5G29028, AT5G29054, AT5G29056, AT5G29070, AT5G29562, AT5G30450,
AT5G30545, AT5G30721, AT5G31662, AT5G31804, AT5G31821, AT5G31891, AT5G31980, AT5G32624, AT5G33175, AT5G33402, AT5G34854, AT5G34920, AT5G35380, AT5G35526, AT5G37490, AT5G39785, AT5G40720, AT5G40800, AT5G41460, AT5G41650, AT5G42660, AT5G42825, AT5G42965, AT5G43190, AT5G43870,
AT5G44540, AT5G44570, AT5G45180, AT5G45910, AT5G45950, AT5G47050, AT5G48590, AT5G49470, AT5G49555, AT5G49790, AT5G51320, AT5G51540, AT5G51770, AT5G51930, AT5G51950, AT5G52720, AT5G53270, AT5G55180, AT5G55210, AT5G55320, AT5G55340, AT5G56190, AT5G57370, AT5G57391, AT5G57960,
AT5G60070, AT5G60700, AT5G60800, AT5G61920, AT5G62650, AT5G62840, AT5G63190, AT5G64150, AT5G64160, AT5G64490, AT5G65100, AT5G65180, AT5G66670, ATK4, ATLP-1, ATM, ATPI4K ALPHA, ATPMEPCRB, ATYKT62, BB, BBX13, BGLU21, BON1, BSK3, BXL1,
C/VIF2, CAT6, CBSX5, CCB3, CCR1, CCS, CDA1, CHC1, CHLM, CHX16, CIP4, CIPK1, CIPK2, CIPK22, CKX3, CLH1, CNX1, COL3, COL4, cpHsc70-2, CPK1, CPK16, CRK11, CSDP1, CXE17,
CYCD4;1, CYP706A5, CYP71A22, CYP71A24, CYP71B32, CYP76C4, CYP79C2, CYP81D11, CYP81D5, CYP81D8, CYP81F2, CYP81F3, CYP86B1, CYP90D1, CYP91A2, DCAF1, delta-ADR, DELTA-OAT, DGD1, DIC3, DIR5, DOG1, DOT5, ECI1, EDS5,
emb2410, EMB2421, emb2458, emb2737, EMB2820, EMB3012, EMB3127, EMB3131, EMB975, ERF-1, ERF12, ESC, ESP, ESR1, ETG1, FAB1B, FAP1, FBA7, FBL17, FH3, FIP2, FLA10, FLS6, FOLT1, FRUCT5,
GAMT1, GATA6, GATA7, GATA9, GATL3, GEX2, GGPS2, GGPS6, GH9A1, GH9B16, GH9B17, GH9B6, GNL1, GPAT6, GPAT8, GRI, GRP2, GT18, GT72B1, GTR2, GulLO3, GUN4, HA6, HAI1, HAI3,
HAM3, HB22, HB23, HB25, HB27, HB33, HB34, HB5, HDG9, HKL1, HMGA, HSL2, HUA1, HXK1, ICL, IDD16, IPT1, IQD18, iqd21, IQD22, IQD23, IQD24, IQD27, LAC1, LBD11,
LBD18, LBD4, LBD40, LCR43, LDL1, LFY, LHT7, LIN2, LOV1, LPA66, LSH7, LTPG2, LUL1, LUL4, LUP2, MAD1, MAN1, MAP70-2, MAPKKK18, MED9, MEE8, MGL, MIF1, Mik, MIR447a,
MLO12, MLO9, MLP168, MTO1, MYB47, MYB73, MYBR1, NAC073, NANA, NAR1, NCED4, NCED5, NHL3, NPC6, NRT2.4, NTMC2T5.2, NUDT7, OFP1, ORG4, PAB8, PABN1, PAP2, PARVUS, PCFS4, PDIL1-4,
PDLP4, PG1, PG2, PGIP1, PGIP2, PHI-1, PHS1, PHT1;5, PHT1;8, PHT4;2, PHYD, PID2, PLA-I{beta]2, PLC8, PLL5, PLP4, PMP, POLD4, PP2C5, PPR336, PR4, PR5K, PRA1.B1, PRF3, PTAC3,
PUB25, PUB38, PUP9, PUX4, QKY, RABC2b, RABH1e, RALF23, RBOHA, RBOHD, REV3, RFC3, RH8, RHA3A, RK2, RPN10, RRP45a, RS2Z32, RSH2, S1P, SADHU10-1, SADHU9-1, SARK, SCL14, scpl42,
SDH4, SDR4, SDR5, SEC5A, SKP1, sks5, SLD2, SOBIR1, SOL1, SR34b, SS3, STH, STI, SUC6, SUC9, SULTR3;2, SUT4, TAAC, TAF15b, TBL32, TBL45, TCP4, TCP8, TET12, TIFY7,
TIP4;1, TKPR2, TOR, TRM9, TTG2, TTL4, TTN5, UBP27, UGT72E2, UGT72E3, UGT84A1, UGT89B1, UMAMIT1, VPS2.1, WIH3, WOX8, WPP1, XCT, XK-2, ZF3, ZFHD1, ZFP6
